Disease: Transient ischemia
Species: Homo sapiens
Database: DisGeNET, all sources
UMLS: C0022118
Class: Disease or Syndrome

Score below 0.1, mostly text-mined (25):
- ADM (adrenomedullin)
- ARL4D (ARF like GTPase 4D)
- CAT (catalase)
- ELANE (elastase, neutrophil expressed)
- MTOR (mechanistic target of rapamycin kinase)
- HSPA4 (heat shock protein family A (Hsp70) member 4)
- PDGFRB (platelet derived growth factor receptor beta)
- PIK3R1 (phosphoinositide-3-kinase regulatory subunit 1)
- POU5F1 (POU class 5 homeobox 1)
- RPS3 (ribosomal protein S3)
- TSPAN31 (tetraspanin 31)
- SOD1 (superoxide dismutase 1)
- SOD2 (superoxide dismutase 2)
- TLR4 (toll like receptor 4)
- ABCG2 (ATP binding cassette subfamily G member 2 (JR blood group))
- HYOU1 (hypoxia up-regulated 1)
- NES (nestin)
- PPP1R15A (protein phosphatase 1 regulatory subunit 15A)
- DCDC2 (doublecortin domain containing 2)
- NANS (N-acetylneuraminate synthase)
- FNDC1 (fibronectin type III domain containing 1)
- MIR204 (microRNA 204)
- MIR25 (microRNA 25)
- POU5F1P3 (POU class 5 homeobox 1 pseudogene 3)
- POU5F1P4 (POU class 5 homeobox 1 pseudogene 4)
